# Highly expressed in Renal proximal tubule epithelial cell

Organism: Rattus norvegicus
Source: miEAA, Cellular miRNAome Highly expressed mature

microRNAs (11):
- rno-miR-100-5p
- rno-let-7f-5p
- rno-miR-22-3p
- rno-miR-10a-5p
- rno-let-7c-5p
- rno-miR-99b-5p
- rno-miR-21-5p
- rno-miR-191a-5p
- rno-miR-10b-5p
- rno-miR-30a-5p
- rno-miR-92a-3p
